GO0015804 neutral amino acid transport
Homo sapiens, miEAA, miRWalk GO mature

microRNAs (26):
- hsa-let-7b-5p
- hsa-miR-1226-3p
- hsa-miR-125a-5p
- hsa-miR-126-3p
- hsa-miR-155-5p
- hsa-miR-15b-5p
- hsa-miR-16-5p
- hsa-miR-193b-3p
- hsa-miR-196b-5p
- hsa-miR-218-5p
- hsa-miR-23a-3p
- hsa-miR-23b-3p
- hsa-miR-27b-3p
- hsa-miR-296-3p
- hsa-miR-30a-5p
- hsa-miR-320d
- hsa-miR-324-3p
- hsa-miR-331-3p
- hsa-miR-335-5p
- hsa-miR-34a-5p
- hsa-miR-484
- hsa-miR-626
- hsa-miR-671-5p
- hsa-miR-7-5p
- hsa-miR-758-3p
- hsa-miR-877-3p
